Organism: Homo sapiens
Source: ChEA3 tissue library, skin
Content: genes co-expressed with the factor in samples of this tissue

Co-expressed genes (300):
AC005740.4 GNG8 RPL6P9 RP11-589B3.7 OR10V1 RP11-40F6.1 SUMO1P4 E2F4P1 RP11-267M23.7 CYP2J2 FAM25C RP11-343C2.7 CHCHD2P7 PRSS16 SERPINI1 CTD-2566J3.2 SLC49A4 RP11-809H16.3 HS3ST5 RP11-299A16.1 CTD-2571L23.9 RP11-569G9.7 H3-3B MEAF6 SMNDC1
ISOC1 AC006116.20 NAP1L2 WDSUB1 OR7E62P CTD-2290C23.1 PABIR1 PHYHIPL BLCAP TSN TMEM253 GVINP2 RTN1 TMPRSS11GP KRT10-AS1 ABRACL AL031664.1 CLDN8 ISCA2P1 UNC5CL CHODL HESX1 CTC-463N11.1 PEX11B GPBP1L1
H3-3A UBE2E2 MTCYBP28 CCL7 REEP1 CDX4 C11orf71 CAPZA3 IFI27 BTBD16 TRIT1 CD9 CTC-559E9.13 TSPAN13 P2RY1 SAA2-SAA4 MRFAP1L1 SLC44A3 OTUD1 OARD1 RP11-34E5.4 ID4 RP11-35D5.4 SIAH1 CNTD1
CYCSP5 PPP6C TUFT1 GATM NPY1R YTHDF2 DHRS1 RAB1A PPP4R3A RPL7P28 PCMTD1 GOLPH3L CLCN4 CCDC152 CH507-9B2.9 NMNAT3 TTC32 SRSF2 RP11-290L7.3 NHLH2 KRTAP5-7 ETV7 XK GABARAPL2 OR7E158P
MAGT1 ENTPD5 ARHGEF35 TMEM9B RAB14 YTHDC1 SLC28A3 PCDHB4 LRIT2 GCA YTHDF1 PANK1 GRIP1 OR7E28P TUBB8P5 RBM17P3 AL590763.16 RNF149 TIFA LAPTM4A PPM1B RAB6A ANKRD46 MRGPRX3 RP11-511I11.1
TMEM128 LSM14A RPL36AP43 NPTN POLR2M C1GALT1C1L VAMP8 HLA-DOB COXFA4L3 ETV3 RAB28 PDCD4 HOXA7 SAA4 MKRN1 MBTD1 RPL23AP58 TRA2A CPEB3 PLEKHF2 SPAG16 MTHFD2L GCH1 KIF21A RAMAC
ALG13 OR7E91P ZNF418 SORD AXIN2 ELP3 SLC31A2 GHITM ZRANB2 RPSAP73 RMND5A HIPK1 CCL15-CCL14 RP11-356O24.1 GJA1 KLRF2 NAB1 C1orf210 RP11-12D5.3 RPL27 LDLRAD3 CCR3 BTC RERGL ZNF273
MYRFL KDM2B SMIM13 ZC2HC1A GAL3ST4 RPS20 XG ZNF597 ZBTB6 USP6 SLC22A5 GIPC2 ARHGAP12 PCED1CP RAB3D CAAP1 PPP1R2 PLPP6 COIL CD1A MAT2B PCDHB10 LRRC1 PSG2 AADACL2
IL38 AFTPH DQX1 GLCCI1 ZFAND6 STX19 EAF1 BLNK PPP1R14C FBXW7 GRHL2 CLINT1 BCL11B C2orf69 AC109829.1 PRR15L ANKRD62P1 ZPR1 C1orf52 GAST KLRA1P ANGPTL5 GALNT1 KLF5 RP11-504P24.3
SAA2 STK24 ZBTB18 ATF1 GRSF1 PREPL CLCN3 VANGL2 GLTP ZNF711 OTUD7A GTF2IP1 CD1E RPS4XP22 TUSC1 IKZF5 RPS11 RHNO1 MAL2 CNGA1 OR5A2 RAB11A TMTC4 POLR1C SRRM1
CLDND1 PAQR3 HSD17B7 RP11-467L13.4 AC096579.13 BPIFC HNRNPA1P33 MYLIP VPS36 CSTA WIF1 VGLL1 AC005351.1 PPP2R1B PARD6B NMU CLEC2A HAL KCNJ1 SLC19A2 OR2A13P RPS13 PDZK1IP1 OR52K3P CLIP4
GNAI1 RALA MPP7 CARNMT1 SAA1 MYLK4 CYP2C18 AL591704.7 SERPINB13 TFAP2C HOMEZ RCCD1 NEBL VBP1 ZBTB39 FOXQ1 CLPX CTD-2104P17.1 PSMD5 S100A12 FAM135A ATP1B1 ARL6IP6 RWDD4 RP11-183C12.1

Transcription factor: ZSCAN16 (zinc finger and SCAN domain containing 16)
